Organism: Rattus norvegicus
Source: MSigDB C2, Enrichment Map gene sets
Note: members projected from human orthologs

Genes (45):
- Aurka (aurora kinase A)
- Bora (bora, aurora kinase A activator)
- Bub1 (BUB1 mitotic checkpoint serine/threonine kinase)
- Bub1b (BUB1 mitotic checkpoint serine/threonine kinase B)
- Ccnb1 (cyclin B1)
- Cdc14b (cell division cycle 14B)
- Cdc20 (cell division cycle 20)
- Cdc25b (cell division cycle 25B)
- Cdc25c (cell division cycle 25C)
- Cdk1 (cyclin-dependent kinase 1)
- Cenpe (centromere protein E)
- Cenpu (centromere protein U)
- Clspn (claspin)
- Ect2 (epithelial cell transforming 2)
- Ercc6l (ERCC excision repair 6 like, spindle assembly checkpoint helicase)
- Fbxo5 (F-box protein 5)
- Fbxw11 (F-box and WD repeat domain containing 11)
- Fzr1 (fizzy and cell division cycle 20 related 1)
- Golga2 (golgin A2)
- Gorasp1 (golgi reassembly stacking protein 1)
- Incenp (inner centromere protein)
- Kif20a (kinesin family member 20A)
- Kif2a (kinesin family member 2A)
- Kiz (kizuna centrosomal protein)
- Ndc80 (NDC80 kinetochore complex component)
- Ninl (ninein-like)
- Nudc (nuclear distribution C, dynein complex regulator)
- Pak1 (p21 (RAC1) activated kinase 1)
- Plk1 (polo-like kinase 1)
- Ppp1cb (protein phosphatase 1 catalytic subunit beta)
- Ppp1r12a (protein phosphatase 1, regulatory subunit 12A)
- Ppp2ca (protein phosphatase 2 catalytic subunit alpha)
- Ppp2r1a (protein phosphatase 2 scaffold subunit A alpha)
- Prc1 (protein regulator of cytokinesis 1)
- Rab1a (RAB1A, member RAS oncogene family)
- Rhoa (ras homolog family member A)
- Rock2 (Rho-associated coiled-coil containing protein kinase 2)
- Sgo1 (shugoshin 1)
- Spc24 (SPC24 component of NDC80 kinetochore complex)
- Sspo (SCO-spondin)
- Stag2 (STAG2 cohesin complex component)
- Tpt1 (tumor protein, translationally-controlled 1)
- Tpx2 (TPX2, microtubule nucleation factor)
- Tubg1 (tubulin, gamma 1)
- Wee1 (WEE1 G2 checkpoint kinase)

Pathway: PID_PLK1_PATHWAY
